# 3'-5'-DNA exonuclease activity

Organism: Caenorhabditis elegans
Source: Gene Ontology annotations
Aspect: molecular function
Evidence codes: IBA biological aspect of ancestor; IEA electronic annotation

Catalysis of the sequential cleavage of mononucleotides from a free 3' terminus of a DNA molecule.

Genes annotated directly (3):
- mre-11 (Double-strand break repair protein mre-11): enables, IEA
- pold-1 (DNA polymerase delta catalytic subunit): enables, IBA
- W02F12.4 (Exonuclease domain-containing protein): enables, IBA

Further genes annotated to more specific terms (8):
Y57A10A.13 pole-1 mrt-2 mut-7 ZK1098.3 polg-1 apn-1 exo-3

Identifier: GO:0008296
Synonyms: 3'-5' exodeoxyribonuclease activity; 3'-5'-exodeoxyribonuclease activity
Parent terms: is a 3'-5' exonuclease activity; is a DNA exonuclease activity, producing 5'-phosphomonoesters
Child terms with annotated genes: single-stranded DNA 3'-5' DNA exonuclease activity (5); double-stranded DNA 3'-5' DNA exonuclease activity (3)
